# ovarian carcinoma

Organism: Danio rerio
Source: Alliance of Genome Resources disease annotations
Evidence codes: IEA electronic annotation

An ovarian cancer that has material basis in epithelial tissue and is located in the ovary.

Associated genes (63):
- nme2b.2 (NME/NM23 nucleoside diphosphate kinase 2b, tandem duplicate 2): marker via orthology, IEA based on NME2 (Hsa)
- amh (anti-Mullerian hormone): implicated via orthology, IEA based on AMH (Hsa)
- prkcaa (protein kinase C, alpha, a): marker via orthology, IEA based on PRKCA (Hsa)
- timp4.3 (TIMP metallopeptidase inhibitor 4, tandem duplicate 3): marker via orthology, IEA based on TIMP4 (Hsa)
- nme2a (NME/NM23 nucleoside diphosphate kinase 2a): marker via orthology, IEA based on NME2 (Hsa)
- stk11 (serine/threonine kinase 11): implicated via orthology, IEA based on STK11 (Hsa)
- rhoac (ras homolog gene family, member Ac): marker via orthology, IEA based on RHOA (Hsa)
- six1b (SIX homeobox 1b): marker via orthology, IEA based on SIX1 (Hsa)
- nme2b.1 (NME/NM23 nucleoside diphosphate kinase 2b, tandem duplicate 1): marker via orthology, IEA based on NME2 (Hsa)
- casp6a (caspase 6, apoptosis-related cysteine peptidase a): implicated via orthology, IEA based on CASP6 (Hsa)
- casp6b.2 (caspase 6b.2, apoptosis-related cysteine peptidase): implicated via orthology, IEA based on CASP6 (Hsa)
- smad2 (SMAD family member 2): marker via orthology, IEA based on SMAD2 (Hsa)
- mtus1a (microtubule associated tumor suppressor 1a): marker via orthology, IEA based on MTUS1 (Hsa)
- mt-cyb (cytochrome b, mitochondrial): implicated via orthology, IEA based on MT-CYB (Hsa)
- letmd1 (LETM1 domain containing 1): marker via orthology, IEA based on LETMD1 (Hsa)
- timp4.2 (TIMP metallopeptidase inhibitor 4, tandem duplicate 2): marker via orthology, IEA based on TIMP4 (Hsa)
- prkcab (protein kinase C, alpha, b): marker via orthology, IEA based on PRKCA (Hsa)
- il13 (interleukin 13): marker via orthology, IEA based on IL13 (Hsa)
- bmp7b (bone morphogenetic protein 7b): marker via orthology, IEA based on BMP7 (Hsa)
- rhoca (ras homolog family member Ca): marker via orthology, IEA based on RHOC (Hsa)
- l1cama (L1 cell adhesion molecule, paralog a): marker via orthology, IEA based on L1CAM (Hsa) | implicated via orthology, IEA based on L1CAM (Hsa)
- hdac3 (histone deacetylase 3): marker via orthology, IEA based on HDAC3 (Hsa)
- six1a (SIX homeobox 1a): marker via orthology, IEA based on SIX1 (Hsa)
- ptk2aa (protein tyrosine kinase 2aa): marker via orthology, IEA based on PTK2 (Hsa)
- edn1 (endothelin 1): marker via orthology, IEA based on EDN1 (Hsa)
- prkcz (protein kinase C, zeta): implicated via orthology, IEA based on aPKC (Dme)
- l1camb (L1 cell adhesion molecule, paralog b): marker via orthology, IEA based on L1CAM (Hsa) | implicated via orthology, IEA based on L1CAM (Hsa)
- nras (NRAS proto-oncogene, GTPase): implicated via orthology, IEA based on Ras85D (Dme)
- kiss1 (KiSS-1 metastasis suppressor): marker via orthology, IEA based on KISS1 (Hsa)
- rhoab (ras homolog gene family, member Ab): marker via orthology, IEA based on RHOA (Hsa)
- map2k6 (mitogen-activated protein kinase kinase 6): implicated via orthology, IEA based on MAP2K6 (Hsa)
- ncoa4 (nuclear receptor coactivator 4): marker via orthology, IEA based on NCOA4 (Hsa)
- hrasb (HRas proto-oncogene, GTPase b): implicated via orthology, IEA based on Ras85D (Dme)
- ccnd1 (cyclin D1): implicated via orthology, IEA based on CCND1 (Hsa)
- camk2n2a (calcium/calmodulin dependent protein kinase II inhibitor 2a): implicated via orthology, IEA based on CAMK2N1 (Hsa)
- socs2 (suppressor of cytokine signaling 2): implicated via orthology, IEA based on SOCS2 (Hsa)
- dusp1 (dual specificity phosphatase 1): marker via orthology, IEA based on DUSP1 (Hsa)
- hrasa (HRas proto-oncogene, GTPase a): implicated via orthology, IEA based on Ras85D (Dme)
- bmp7a (bone morphogenetic protein 7a): marker via orthology, IEA based on BMP7 (Hsa)
- rhocb (ras homolog family member Cb): marker via orthology, IEA based on RHOA (Hsa); IEA based on RHOC (Hsa)
- mtus1b (microtubule associated tumor suppressor 1b): marker via orthology, IEA based on MTUS1 (Hsa)
- timp4.1 (TIMP metallopeptidase inhibitor 4, tandem duplicate 1): marker via orthology, IEA based on TIMP4 (Hsa)
- ccr11.1 (chemokine (C-C motif) receptor 11.1): marker via orthology, IEA based on CCR5 (Hsa)
- cav1 (caveolin 1): marker via orthology, IEA based on CAV1 (Hsa)
- ccng1 (cyclin G1): implicated via orthology, IEA based on CCNG1 (Hsa)
- socs1a (suppressor of cytokine signaling 1a): implicated via orthology, IEA based on SOCS1 (Hsa)
- camk2n1a (calcium/calmodulin dependent protein kinase II inhibitor 1a): implicated via orthology, IEA based on CAMK2N1 (Hsa)
- zgc:55558 (zgc:55558): implicated via orthology, IEA based on Ras85D (Dme)
- mmp13a.1 (matrix metallopeptidase 13a, tandem duplicate 1): implicated via orthology, IEA based on MMP13 (Hsa) | marker via orthology, IEA based on MMP13 (Hsa)
- casp6b.1 (caspase 6b.1, apoptosis-related cysteine peptidase): implicated via orthology, IEA based on CASP6 (Hsa)
- ptk2ab (protein tyrosine kinase 2ab): marker via orthology, IEA based on PTK2 (Hsa)
- vegfd (vascular endothelial growth factor D): marker via orthology, IEA based on VEGFD (Hsa)
- ccr2 (C-C motif chemokine receptor 2): marker via orthology, IEA based on CCR5 (Hsa)
- mmp13b (matrix metallopeptidase 13b): implicated via orthology, IEA based on MMP13 (Hsa) | marker via orthology, IEA based on MMP13 (Hsa)
- rhoaa (ras homolog gene family, member Aa): marker via orthology, IEA based on RHOA (Hsa)
- cabin1 (calcineurin binding protein 1): implicated via orthology, IEA based on CABIN1 (Hsa)
- socs1b (suppressor of cytokine signaling 1b): implicated via orthology, IEA based on SOCS1 (Hsa)
- prkci (protein kinase C, iota): marker via orthology, IEA based on PRKCI (Hsa) | implicated via orthology, IEA based on aPKC (Dme)
- map2k1 (mitogen-activated protein kinase kinase 1): marker via orthology, IEA based on MAP2K1 (Hsa)
- camk2n1b (calcium/calmodulin dependent protein kinase II inhibitor 1b): implicated via orthology, IEA based on CAMK2N1 (Hsa)
- akt2 (AKT serine/threonine kinase 2): implicated via orthology, IEA based on AKT2 (Hsa)
- ccne1 (cyclin E1): marker via orthology, IEA based on Ccne1 (Rno)
- pak1 (p21 protein (Cdc42/Rac)-activated kinase 1): marker via orthology, IEA based on PAK1 (Hsa)

Further genes annotated to more specific terms (17):
arhgef10la, arhgef10lb, arid1aa, arid1ab, bsg, ccnd3, cyp24a1, ehf, map2k4a, map2k4b, ncam1a, ncam1b, ptena, ptenb, tp53, wt1a, wt1b

Identifier: DOID:4001
Parent terms: is a malignant ovarian surface epithelial-stromal neoplasm; is a carcinoma
Child terms with annotated genes: ovarian serous carcinoma (12); ovarian clear cell carcinoma (2); ovary adenocarcinoma (4)
